GO term: positive regulation of adiponectin secretion
Species: Canis lupus familiaris
Database: Gene Ontology annotations
Description: Any process that activates or increases the frequency, rate or extent of the regulated release of adiponectin from a cell.
Identifier: GO:0070165
Synonyms: up regulation of adiponectin secretion; up-regulation of adiponectin secretion; upregulation of adiponectin secretion
Parent terms: is a positive regulation of hormone secretion; is a positive regulation of protein secretion; is a positive regulation of multicellular organismal process; is a regulation of adiponectin secretion
Regulates: positively regulates adiponectin secretion
Aspect: biological process
Evidence codes: IEA electronic annotation

Genes annotated directly (1):
- C1QTNF3 (C1q and TNF related 3): involved in, IEA
